GO term: ATP-dependent NAD(P)H-hydrate dehydratase activity
Species: Gallus gallus
Database: Gene Ontology annotations
Description: Catalysis of the reaction: (6S)-6beta-hydroxy-1,4,5,6-tetrahydronicotinamide adenine dinucleotide + ATP = ADP + H+ + NAD(P)H + phosphate.
Identifier: GO:0047453
Synonyms: ATP-dependent H(4)NAD(P)OH dehydratase activity; ATP-dependent H4NAD(P)OH dehydratase activity
Parent terms: is a hydro-lyase activity
Aspect: molecular function
Evidence codes: IBA biological aspect of ancestor; IEA electronic annotation

Genes annotated directly (1):
- NAXD (NAD(P)HX dehydratase): enables, IEA; IBA
